# PRP19

Organism: Saccharomyces cerevisiae
Source: YeastEnrichr library GO Biological Process 2018
Set type: genes annotated to a Gene Ontology biological process

Genes (19):
CLF1 CWC2 DBP2 DCP2 ECM2 ESF2 EXO84 FUN12 ISY1 MAK11 MFT1 NSR1 PRP16 PRP18 PRP22 PRP24 RPS26A RSM19 STE20
